Organism: Homo sapiens
Source: Harmonizome dataset CCLE Cell Line Gene Expression Profiles
Set type: cell line
Association: gene-cell line associations by differential expression of gene across cell lines
Measurement: gene expression by microarray

High expression (465):
IGLV9-49, IGLV3-19, DNMT3A, TDP1, LILRA4, TKTL1, ABCA6, EIF3B, LOC374443, ZNF783, LOC100505549, C12orf42, TRAPPC10, TNF, NFKBID, NUDT1, FCMR, CARD11, TRA2A, NOL10, CCL4, MRM2, ASMT, KRT73, RC3H1,
STARD7, SLC14A2, JAML, TCL1A, NIBAN3, AFF3, IFNLR1, PIF1, DUSP2, LOC284837, KCNJ12, NADK, TAGAP, GGA1, PLD4, MCM5, NUP42, SRSF1, NFATC1, SCAF4, EGR3, RHBDD1, BTN1A1, INPP5D, EGR2,
TCP1, KIF26B, EWSR1, RASSF2, CD83, ARHGAP25, DDX18, SH3TC1, TIGIT, TFEC, HUWE1, NEK9, BTK, SHCBP1L, CPSF3, WDR33, IMMT, ARID3A, NUP205, UGT2B17, CAD, ATXN7L2, GTSF1L, RBM15, CBFB,
PMCH, SMC6, ACY3, LOC285095, PRPF8, PLD6, NCOA5, PPP4R3A, MSL3, WIPI2, FCRL5, PYM1, STKLD1, SAFB, LOC400958, MSH2, ERMN, PALB2, LUC7L2, GNL3L, KATNAL2, ATXN7L1, TLK1, RRP1B, SNORA68,
GEMIN5, CD52, DKC1, PTTG2, ZBTB32, NUCLEOLIN, GPR18, RNASE6, H3C3, TRDV3, NUFIP1, PRMT5-AS1, LRPPRC, SHISAL2A, CD69, ATIC, TRAJ41, XPO4, ESPNL, ANKAR, NLRC4, SLC17A9, SPIB, TSN, OPRL1,
SEPTIN7, FCHSD2, FAM81A, LARP7, MRPL39, IGLV7-43, DDX21, RBM28, ABCA9, ACTR2, MEX3C, LOC100506473, FAM120C, NIPA2, P2RY10, NOLC1, FDXACB1, MEIG1, ARHGAP24, IL16, MPEG1, DCTN5, ZNF804A, PTGER4, PIAS2,
U2AF1L4, GPR146, PTCD3, RRN3P3, TLR9, DDX56, XPO1, MCM3AP, ZC3H8, ITGB1BP2, PDCD1, MAT2A, RBL1, METTL16, RUBCNL, WDR7, BAZ1B, RPS27A, HNRNPM, PRKDC, PRKY, CALHM1, H2BC9, ZCWPW1, NOM1,
BRCA2, CCDC69, TMEM243, ANKLE1, TRRAP, IRF5, PPP2R3B, THOC1, SEC23IP, SLC25A30, PKN3, TNFRSF4, CD19, URB1, LAS1L, H2AC16, LOC100507616, MCM7, DTX1, AQR, DDX51, R3HDM1, IGHM, GPER1, AEBP1,
HNRNPC, XRCC5, MYBBP1A, FASTKD4, MRM1, CLECL1, PYGM, RCC2, PPM1G, FUBP1, PARP15, LOC283856, MIB2, HSF5, CD7, RGS19, KDM4B, ZC3H18, HEATR5B, CYBB, POLR1F, TRMT13, MS4A6A, CDHR3, CYCS,
PMAIP1, SRRM1, FLNB-AS1, SASH3, ME2, AKAP17A, HMGB1, H2AC4, BUB1, MS4A1, GATB, NSUN5P1, IGHV3-7, PTPRCAP, CBX3, UPF2, LINC00427, POLR3E, USP39, PAPOLG, NR4A3, LSP1, PPP1R17, SND1-IT1, CD5,
SIGLEC10, CXCR3, RIOX1, DNAAF10, ATXN8OS, CREB1, LCP1, NSMCE3, GTPBP10, POMC, HMG20A, SLC22A9, USP16, DDX50, CUL1, LOC728743, PAXBP1, ATAD3B, CORO1A, FGD2, CCT7, ANKRD26, TNFRSF13C, IGLL3P, TERT,
SUPT20H, FBXO41, MARS2, TLR10, MIOS, RECQL4, PYHIN1, FKBP5, SRRT, ZCCHC18, IGSF6, CD180, NUP160, SLC25A53, TLR6, DDN, INTS15, MED6, LRCH4, DOK3, CCDC191, KBTBD8, RAMP3, MYBL2, INTS13,
PUS10, POT1, MCOLN2, WEE1, CPSF2, IGLV6-57, GABPA, DHX38, PPAN, GANC, LINC01963, KDM2B, LRRC37A5P, HLA-DMB, ZNF335, TNFSF8, DEPDC5, ZNF3, RPIA, CXCR5, DDX39A, PUM2, GPATCH11, GUSBP11, FLJ41757,
SKAP1, PLEKHG1, YWHAG, ITPRIPL1, DHX37, IKZF1, TRMT2B, PUS7, HCFC1, NSMCE1, POLR2D, LRRC14, SNRNP40, VAMP1, POLM, LDHAL6B, PNPT1, TNFSF14, TBX21, KPNA3, PLEKHA2, NFKB1, ATAD5, SMCHD1, PVT1,
LRRC25, ABCG8, MATR3, NIFK, TNFRSF13B, COL24A1, H2BC14, BANK1, DCAF17, ABCF2, TTTY10, PGGHG, CHMP7, MDN1, P2RX5, SNRNP200, MTREX, NCR3, CELSR3, PTPN6, ACAA2, GPR34, GAB4, TRBC2, CCL22,
GPR65, PIK3CD, SMARCA5, DNASE1L3, JAM2, OR1F1, SLC7A6, ANKRD44, HTR6, OSGEP, RAB8A, PRF1, BIRC6, TRAF3, LILRB4, TMEM213, CNPPD1, H3C7, CCR7, SEH1L, EIF5B, BMS1, USP34, HMGB4, CNKSR2,
LIPI, SYK, PROX2, DAO, AHSA1, COPS7B, CLSPN, CYSLTR1, DDX55, SAAL1, SYNCRIP, PLCG2, PPP1R16B, PRKCB, SUV39H1, SSBP1, ZCCHC4, HLA-DQA1, GM2A, APOBEC2, ALDH5A1, CASP2, CLEC4C, TASL, HLA-DQB1,
AP4E1, SF3B3, CTRL, ZNF786, CHCHD3, CHRNE, MCM3, DBF4, TACC3, KLHL14, NEURL4, ZC3HAV1, ZFY, LYN, NOD1, EIF1AY, NAPSB, SCARNA17, ARAF, REM2, GRAP, MTHFSD, OMG, INTS1, YLPM1,
MPHOSPH6, TTYH3, H3C11, DDX1, RRP12, STK4, MCF2, ELMO1, NAT10, METTL21C, WDR36, LIMD2, TCL1B, LOC728084, RASAL1

Low expression (149):
ZBTB8A, SPART-AS1, HMCES, CNOT12, NCKAP1, ITGAV, TCEAL1, ZNF823, ARHGAP5, AZI2, ZCCHC14, PHPT1, ASPH, ANAPC13, SLC39A1, SPECC1, GOLGB1, H1-10, SLC41A3, ARHGEF10, TMEM63B, P3H4, ZDHHC12, CAPN2, CLDN12,
ZNF57, ARF4, IFT140, BTBD3, WDR5B, DOCK1, TRIOBP, SESTD1, NECTIN4, PLS1, TMEM141, ANO10, ACVR1, YIPF3, GSTA1, OSBPL1A, TFG, TCEAL4, EXD2, FCHO2, ZNF230, TMCC1, TYRO3, NRBP2, FABP7,
POMGNT2, COPB2, ARHGEF11, DEFB129, ATP2C1, SC5D, ZBED8, GOLGA2, SEC22A, ARHGAP21, RAB7A, RNF7, LYRM9, MAP4K3, PLSCR1, CNIH3, NEDD4, SNX33, CRNDE, PRELID2, KIFBP, KLF3, FNDC3B, PPFIBP1, SERINC1,
DEXI, WDFY3, B4GALT4, ZNF155, MUC17, SLC31A1, MORC4, PLEKHA1, TMTC3, FGF18, ZNF234, MAN1B1, FHL2, ZNF77, CHMP5, CSTB, SHISA6, LHX1, ATP6V1A, CTTN, ALKBH3, SERPINA1, TINCR, RBFOX2, DUSP16,
CST3, SNHG28, CHCHD6, MAGI3, CHPF, AUH, METRN, PTS, ACO1, LOC113230, PALLD, FBXO3, KCNV1, C9orf152, LOC100507507, TCEAL3, PCDHB7, ZNF562, ANXA2P3, STXBP1, TMUB2, ALDH8A1, USP53, NPHP3, TCF7L2,
FNIP2, TBC1D8, ZNF846, GAS2L3, CRTAP, ACP2, LINC00615, SVIL, ACVR2A, VANGL1, KIF16B, B3GLCT, PLEKHA5, CLEC10A, TSPYL1, LEPROT, HSPB2, THNSL1, LIMA1, ZNF44, MYO6, ACTN1, ADGRA3, SUOX

Gene list: MINO
cell line derived from haematopoietic_and_lymphoid_tissue (Cancer Cell Line Encyclopedia)
